CDKL4 (cyclin dependent kinase like 4)
Homo sapiens, KEA3, STRING library

Content: functional partners from STRING

Associated proteins (165):
STK32C, PAG1, ULK4, SGK3, TMEM17, NEK6, STK26, PRKACB, CDK15, PKMYT1, DTNB, TMEM107, NUAK1, MYO18A, FKBP5, BLK, PIM2, TMEM231, PSKH1, NOXO1, CNTFR, TMEM116, MAPKAPK3, MAPKAPK2, TSSK2,
DOLK, TP53RK, MYLK4, TCTN2, SLC5A7, PIM3, OXSR1, DDX11, NEK2, SART3, STK3, KLHL29, FRK, NEK1, HSP90AA1, PRKACG, MKS1, MAP4, RPGRIP1L, TSSK1B, RPS6KB2, MAK, TSSK3, IFT74, PRKAA1,
AURKC, IFT20, LCK, PIM1, MAP2K3, A1BG-AS1, MORC1, RBKS, FGL1, CYP1B1, CAMK1D, AGK, SGK2, MYOC, NEK3, MAP6, AKT1, MOS, EFHC1, TMEM80, STK17B, NPR1, STK24, MAP2K6, STK16,
SGK1, PNCK, FNDC1, DYNC2LI1, TSSK6, DRC1, AURKB, KIF19, STK25, WNK2, MAPK10, CERKL, ZNF146, NPHP1, B9D2, GPATCH11, TMC2, LYPD8, CNKSR2, IRAK4, PRKX, HCK, PAK3, MAP2K5, TBCC,
STK4, TSSK4, DNMT1, PCDH7, TTC27, RSPH3, CDKL1, TMEM138, CSNK1A1L, STK32B, BTRC, MAGI2, G2E3, TMEM67, POTEI, ALG2, STK39, PAK1, SULT1E1, PTTG1IP, PRKACA, CSNK1D, STEAP4, STK32A, TMEM218,
CAMK1, NIM1K, MOV10L1, CEP290, NEB, PTGER4, AKT3, PSKH2, TDRD9, LYN, B9D1, CAMK4, ASPG, PAK2, MAP2K2, NPHP4, MAPK8, MAP3K8, ARL13B, PHKG1, BBS5, TRIP10, HADHB, CAMK1G, AURKA,
NUAK2, CILK1, CDK20, DAPK2, RPS6KB1, MOK, RP2, ARL13A, PDIK1L, TBL1X, SOS1, AKT2, NEK7, MAPK9, TRAM1
